Set: abnormal brain size
Species: Mus musculus (genes given as human orthologs)
Database: Harmonizome dataset MPO Gene-Phenotype Associations
Description: deviation from the average range of brain size for an organism (Mammalian Phenotype Ontology, MP_0000771)
Link: http://www.informatics.jax.org/searches/Phat.cgi?id=MP:0000771
Set type: phenotype
Association: gene-phenotype associations from phenotyping studies of knockout mice
Measurement: association by various assays depending on phenotype

Genes (206):
AKT3, ATXN7, SELENBP1, KIF5C, FOXG1, CDKN1B, IGF2BP1, MARCKSL1, MAPK8IP3, OPHN1, STEEP1, ASPM, MCPH1, LHX2, ITSN1, NR2E1, RB1, CIT, DDIT3, EGFR, GNPAT, NDE1, WASF1, SMPD1, DLG5,
LAMC1, TG, TP53, CD81, PFDN5, MBOAT7, SSBP3, LAMA2, KIF1B, LMNB1, EIF4E2, CPAP, PPP1R9B, SOX11, ATF2, CERS1, GPR85, NFIX, ARHGAP33, AIFM1, PATZ1, DEDD, PTEN, VAMP7, ARNT,
CYP11B2, DUSP3, HMGA2, LMX1A, PRKAB1, ARL4D, MECP2, PCMT1, FOXP2, HIF1A, OTP, SETD2, DYRK1A, MARCKS, MTOR, SLC2A1, OTC, CDK5RAP2, PYGO2, ESR2, ZIC2, ITGB1, IFT88, PPARD, FBXO45,
KLF3, RERE, LRP6, MBD1, PHGDH, SIRT1, PLPPR4, KDM2B, CNBP, PDPK1, IGF2R, PPT1, LMTK1, PTPN6, DKK1, HSD17B2, GNB1, SMARCA1, SEMA3A, SYNGAP1, ITPR1, MCOLN1, CCDC88A, KCNA1, APP,
GHR, CTNNB1, SCN1A, MAGOH, HTT, CTSF, SIX3, SYN2, AHI1, FRS2, PHF2, CSNK2A1, TULP3, WWOX, HSPA5, CUX2, TKT, USP14, RAX, APAF1, UBE3A, XPNPEP1, ZNF24, SPTB, CRIPTO,
DRD1, CCNF, TRIM71, PLCB1, ASS1, ZDHHC17, PTPRS, HHEX, LIAS, VCL, UBE3B, EFNA5, NCAM1, HESX1, ID4, TUBB2B, ERF, BCKDK, ZNF423, MARK2, SLC6A4, NBEA, NRDC, PIKFYVE, SLC12A6,
DHCR7, NLGN3, CYCS, OTX1, SFRP1, GCM2, SPEF2, HAP1, FGFR2, ZDHHC13, DISC1, EIF4H, PPT2, AXIN1, HSD17B7, TOP2B, TMEM67, LMNB2, CACNA2D2, HDAC2, CLCN3, DYNC2LI1, TBR1, CDKN1A, ATR,
B4GALT2, BDNF, ATXN1, BHLHE22, CAV1, ADIPOR2, HTRA2, EN1, KIF20B, PTPN9, TCF7L1, TERT, CASP9, PIGN, PAK1IP1, PEX2, PTHLH, PAPPA2, KIF14, KAT6B, SHH, ARID1A, ARX, OTX2, NIPBL,
MBD5, NPC1, PURA, KIDINS220, FBXW8, AKAP13
